Gene set: TG(22:4(7Z,10Z,13Z,16Z)/15:0/20:4(8Z,11Z,14Z,17Z))
Species: Homo sapiens
Database: Harmonizome dataset HMDB Metabolites of Enzymes
Link: http://www.hmdb.ca/metabolites/HMDB54653
Set type: metabolite
Association: protein-metabolite associations by manual literature curation
Measurement: association by literature curation

Genes (34):
SLC27A1 LIPF APOB LIPC APOC3 CD36 MGLL LIPE CPT1A CES1 PNPLA3 CPT2 PNPLA4 MOGAT3 APOE PNLIP MTTP PNLIPRP1 DGAT2 PLB1 P4HB MOGAT2 CEL LIPG CPT1B
APOA1 LIPA APOA4 DGAT1 APOA5 LPL MOGAT1 PNLIPRP2 CETP
